Organism: Mus musculus
Source: Alliance of Genome Resources disease annotations
Evidence codes: IEA electronic annotation

Associated genes (1):
- Pex16 (peroxisomal biogenesis factor 16): implicated via orthology, IEA based on PEX16 (Hsa), Pex16 (Dme)

Disease: peroxisome biogenesis disorder 8A
A Zellweger syndrome that has material basis in homozygous mutation in the PEX16 gene on chromosome 11p11.
Identifier: DOID:0080483
Synonyms: PBD8A; peroxisome biogenesis disorder 8A (Zellweger)
Parent terms: is a peroxisomal biogenesis disorder; is a Zellweger syndrome
